Factor: TAF1 (histone acetyltransferase)
Species: Saccharomyces cerevisiae
Database: ChIP-Atlas target genes
Method: ChIP-seq peaks within 1 kb of the transcription start site, averaged over public experiments; at most 1,000 genes are listed

Genes ranked by mean peak score (1000):
YFL068W, YER190C-B, YNR077C, YJL047C-A, UBX6, RPS12, RPS27A, RPL1B, RPL1A, MRM2, YLR162W, YLR161W, YLR159W, YLR156W, RRT15, RAD50, NRD1, SOP4, RPS14B, RPL10, FMP25, BUD20, RPL37A, RPL36B, VPS73,
RPL28, RPL27A, MMS2, MF(ALPHA)2, YHL015W-A, RPS20, LYS9, RPL43A, PUF2, YDR042C, RPL40B, MLP1, RPA34, PCL10, RPL9B, SEC59, RPL5, COX11, TEM1, RPS1B, RPL41A, SEC10, RPS31, RPS11A, YBL111C,
YHL049C, RPL36A, RPS23B, NAT3, YML133C, TOS4, EMG1, RPL17A, YER189W, RPS13, AIM7, RPL12B, CMC4, YOR292C, RPS10A, NVJ2, ASR1, RPS1A, RPL16B, UGO1, RPL27B, RPS22B, GOT1, AAT2, RPL8A,
RPL7A, RPL18A, YPR202W, YHR218W, YFL064C, RPL6A, RPS8A, RPS9A, MOT1, RPS27B, ECM12, RPS24B, DFR1, AAR2, DUR3, RPS29A, YOR293C-A, RPS30A, YBL071C-B, KTI11, YNL162W-A, RPL42A, RPS11B, FMP23, RPL35B,
RPL35A, RPL16A, RPL11B, MRP13, RPL40A, MLP2, RPL9A, RPL21A, TIM21, RPL26B, RTA1, RPS0A, CCW12, RPL22B, RPS8B, AST2, RPS9B, RPL19A, AAC3, SEN2, YIL134C-A, VHS2, FLX1, RPS3, RPL33B,
YBL028C, RPL19B, SRF1, RPL41B, REH1, RPS4B, MNL1, UBA1, TRP3, ARF2, ARF1, RIA1, RPS22A, RPL12A, MAD1, TEF2, TEF1, PAM16, YRF1-8, YRF1-7, YRF1-6, YRF1-5, YRF1-3, YRF1-1, RPL37B,
PLM2, RPL33A, STF1, RPP1B, PPH21, YGL188C-A, RPS26A, YMR242W-A, RPL20A, RPL23A, YLR406C-A, RPL31B, RPS14A, BPH1, HEM4, CAF20, SSN8, AHP1, TRS31, RPL14A, RGM1, ADH1, CUE5, YML6, RPS17A,
RGT1, YGR117C, RPS23A, RPS6B, RPS6A, RPL13A, RPL26A, RPL24B, RPL3, UTP6, RPS18A, SLX8, RPL23B, RPL43B, YEL075C, YLR462W, TSR1, RPS29B, RPS24A, RPL22A, BMT6, MOB2, YLR256W-A, YPR137C-A, YPL257W-A,
YML040W, YLR227W-A, YLR157C-A, YJR026W, YER137C-A, YDR365W-A, YDR261C-D, YAR010C, RPS15, RPP2A, NOP12, POP6, RPL30, RPL24A, RPS7A, RPL2B, UTR5, RRS1, MTC7, HYP2, ANP1, YMR230W-A, RPS10B, RPS0B, RPL34A,
HMF1, FRE8, RPS26B, RPS2, MON1, COM2, GAG1, VRP1, RPP0, YLL066W-B, RPL32, ROX3, SMC5, ILV5, ATG33, SER1, RPS30B, FYV12, SEC39, RPS25B, RPS19A, RPL20B, YGR027W-A, MAM33, RPL4A,
RPL11A, PRE2, CGR1, YGR035W-A, YGR035C, COX4, YOL103W-A, RPL14B, RAD30, YPR158C-C, YDR261C-C, TAH11, SSC1, RPL42B, CHS7, SBP1, CAF40, TKL2, RIM20, YGR038C-A, HSC82, TFA2, UPS2, YGK3, RPL25,
YLR030W, RPL15A, VMA6, RPL6B, NTC20, TRM11, MSI1, HRP1, YLR159C-A, YLR157C-C, YLR156C-A, YLR154C-H, RRG1, SSA4, ASC1, RPL2A, YPL257W-B, YOL103W-B, YML039W, YLR157C-B, YJR027W, YER138C, SYO1, YHR140W, FBA1,
HIS4, HHT2, HHF2, YOL038C-A, NOC4, ASN1, SFT1, MDM30, CSM2, YDR524C-B, SNA2, RPL17B, ATG27, AGE1, YTM1, FSF1, RPS19B, MBF1, BUD7, RPS17B, ADA2, BUD22, YER138W-A, TDH3, MHF1,
DUF1, SPO19, ZTA1, SUN4, RPS16A, RPL13B, BBC1, RPL34B, RXT3, RSF2, RPL31A, RPN5, NOP14, YDJ1, MTQ1, EFB1, SSB2, CIS3, SSB1, YGL235W, MTO1, ADE57, RPL8B, YHR173C, RPS16B,
ENO2, ENO1, PCL1, RPL39, GLO4, RPL7B, TDA3, ERD2, MUD1, UBC8, UBC12, UBC11, PRE6, PAD1, SSA1, SFC1, VMA3, PMA2, EGD1, PDC1, OLA1, NUP192, MMF1, YLR326W, YGL039W,
RPL38, KSH1, MCM3, HMO1, ARG82, CUP1-2, CUP1-1, YPL199C, RPS18B, SYP1, SIS2, AIM29, NSR1, VMA9, STP22, LDB16, ADK1, CDC33, YHR054C, YDL129W, PFY1, YJR028W, RPS21B, LCB3, URA2,
YJR146W, RPS4A, RML2, SPC24, SCM3, RPO21, SCS22, RRT5, RPS7B, RPL29, QCR6, RPL4B, IES6, GLY1, SDH9, YHR175W-A, CTR2, TOS2, TKL1, PET54, TRX1, RBP95, BLI1, USE1, TPI1,
YML053C, HTB2, HTB1, HTA2, TEF4, RRP14, RPT2, GPM1, NUP188, CAC2, GIS2, TAL1, ASI1, NPL3, CYM1, TIM10, NAT2, GCN4, RNP1, IMO32, ZPR1, YGR210C, UIP4, MF(ALPHA)1, UBC9,
UBC5, SWT1, RPS28A, GLN4, YOR192C-C, SUR7, RPL21B, YER137C, SEC14, CTF18, SSE1, YPT1, YLR264C-A, RPS28B, DLD3, YOL166W-A, YDR194W-A, SEC31, REF2, MSS116, ASF2, YKL096C-B, CWP2, HMS2, PMP2,
GTT3, LIN1, OM14, RPS5, FES1, TMA20, DIA4, SHU2, SED1, PET100, TDH2, YNG1, UFD4, STE23, MRT4, ECM19, CCW14, MIM1, MDM38, YEF3, QCR9, PCL8, SPT7, DSC3, CDC19,
RPN4, NIP1, SGT2, MET17, PTR3, CDC14, ARO5, NAB3, COA2, YOR192C-B, YDR034C-D, PHO23, EDS1, YDR034C-C, TIF2, TIF1, TIM13, SRP1, SPO77, SNT309, ARL1, ADE16, ASN2, SPE2, YPR158W-A,
YOR142W-A, YMR051C, YML045W-A, YGR161C-C, YER159C-A, YDR316W-A, YDR098C-A, YBR012W-A, HSP150, MIR1, BNA2, YMR050C, KEX1, ARO8, EFM3, SSM4, HTA1, TYW3, CYS3, YPR137C-B, HHT1, HHF1, GPA1, TGL2, PSA1,
CYT1, MSS1, MRPL3, ZRT2, YPR158C-D, SBA1, YOR142W-B, YGL007C-A, PMA1, ZEO1, SHR5, YNL042W-B, UBP9, BOP3, SUP45, RPP2B, PSF1, LEU2, IMD2, YML054C-A, DGK1, REC8, LAG2, HAA1, TUB4,
TUB3, TUB2, TUB1, MIC26, PEP5, CDC42, DCD1, PUP1, PET123, ODC2, YKT6, EFT2, EFT1, YVC1, TCB1, PRE1, FUR1, NUP2, RSM26, AIM25, MIC19, DCV1, YJR029W, YGR027W-B, SIW14,
COG8, YNL208W, YAL037W, YAL037C-A, HOG1, SUI1, STT3, SLA2, RPT4, PIB2, GCD1, CWC25, VMA4, RNR4, MRS2, MIP1, YDR365W-B, RHB1, MDM31, EGD2, SNU13, SML1, CMP2, SNU56, AMD2,
RPL15B, YGR038C-B, YDR098C-B, MRPL24, ISD11, GCN20, YOP1, YDL007C-A, VPH2, YOL097W-A, GCG1, ARF3, TEN1, LOT6, FBP1, MSC3, CPR6, COA4, YLR410W-B, YLR410W-A, YGR161W-B, YGR161W-A, YFL002W-B, YFL002W-A, YER160C,
YDR210W-B, YCL020W, YCL019W, GID11, STM1, GSP1, ATP14, ARP10, FLR1, SPC2, NPR3, IMD4, YHB1, NHP2, GLE1, CWC2, KRE6, VPS8, SRO9, GIS4, GFD2, YDL009C, TSR4, GMC1, COX14,
BGL2, APC11, YMR247W-A, YLR154C-G, TAR1, RKR1, SSA2, YGR161C-D, SAH1, ERG28, YPL060C-A, YKL068W-A, YJL114W, YHL009W-B, YHL009W-A, VHR1, RGI2, ASF1, YLR287C, SET5, BAT1, YPR158W-B, YML045W, YDR316W-B, PMR1,
CUP2, ERG25, YFL066C, UTP22, YJL136W-A, GLG2, UBP15, PTP3, MNT3, ADH2, COX5A, COG5, SEC62, NOG1, MTR3, GDS1, SMK1, NUD1, NHP6A, NDD1, AHA1, YAP1, ERG6, RPN3, STE7,
DHH1, YEL025C, RIP1, DMO1, PAN1, JHD2, ATP2, RPT6, ALG13, ISU1, YJR056C, SER3, NCE103, MFM1, DRS2, CDC8, ALD6, YHS7, YOR289W, YDL022C-A, YCR108C, GAL11, DIA3, HST3, AHC1,
VMA1, LDB18, FRE6, COF1, RPA14, HIT1, CPR1, BMH1, RPL18B, YNL018C, PUB1, LOS1, WHI3, UGA4, PPT1, CYR1, CTK2, CYC1, ANB1, YCS4, SIS1, LST8, POP3, HCH1, VOA1,
YPR108W-A, TUP1, CSM1, UMP1, SWD3, SMY2, FRD1, UBI4, RUB1, NOT5, ERO1, ATP1, SMX3, SEC23, PCL5, DPM1, YOR072W-B, SGO1, YGR174W-A, CBP4, YNL054W-A, YGR079W, YDR170W-A, SEC7, PMD1,
PAC10, TIM17, HUG1, RPB2, MDM20, BRX1, SKN1, RPC17, RAD7, EST3, RSM19, PRP22, MRPS12, DBP6, DFP3, SAT4, HMX1, ENT2, SEC13, RRP43, RBK1, SSL2, CCT2, YAR009C, YIL102C,
YIL054W, VMA10, SLO1, PGM2, PGM1, MSC7, ISC10, GPP1, CLU1, BCD1, YOL107W, TCP1, PSY4, INO4, EDE1, CCT6, TIF35, TOM71, DMA1, COX23, MLS1, DCP2, YKU70, RIT1, HIS2,
GIC2, APS3, RRN3, PMP3, OXP1, RPA135, YMR046C, YMR045C, YBL005W-B, YBL005W-A, TIF6, PRE7, FUI1, DSS4, YDR261W-A, YJL052C-A, TDH1, SEM1, PTH1, IRC8, GPI16, ERG9, ATP25, OSH7, YOL019W-A,
TOS7, SUB1, MIA40, TIF3, SSP1, MMS1, GND1, SLU7, MSH4, YDL144C, RTN1, RIM15, LYS4, HAC1, CCT4, YDR261W-B, RBG1, FUN12, PRE4, YJL028W, MRX18, VPS53, TRM12, RPN6, PRP6,
PMT1, DPH6, TMA10, NMA1, ACT1, TMA19, RPT1, NUP120, GLC7, MRH1, GIR2, CTH1, YAR1, RPS25A, DUR12, TSC13, TCM62, SSU72, SLX5, NOP1, IMD3, ERV15, ATG23, VTC1, TDA2,
SSP120, RPP1A, MRPS35, YDR034C-A, TAF5, KTR4, SLM4, ECM33, PIR1, MCD4, TIM9, SNX4, GND2, COQ6, HRI1, EXG1, POC4, SRP72, NAB2, GPG1, AUR1, UBP6, MRPS8, MDV1, MAK3,
CIT1, AIM36, URA1, PAB1, YBL044W, PEX25, PEX1, OXR1, HEM1, ECM13, COX20, COR1, CAR1, ACO2, SRL1, PRC1, LCB1, FCF1, ENV9, SYH1, MSD1, RSR1, PRK1, NOG2, BMT5,
TRP1, SOK1, TOM5, THI21, SPN1, MSS18, YKU80, YCR024C-B, SLM5, PMP1, INP2, GCD11, YBR096W, YAP1801, VPS15, SOL3, RXT2, MPC2, GET1, CKB1, YNR021W, ATP23, SCJ1, RPB9, MNP1
